Disease: T-B-NK+  severe combined immunodeficiency due to complete RAG1/2 deficiency
Species: Homo sapiens
Database: Orphanet rare diseases and associated genes
Description: Severe combined immunodeficiency due to complete RAG1/2 deficiency is a rare, genetic T-B- severe combined immunodeficiency disorder due to null mutations in recombination activating gene (RAG) 1 and/or RAG2 resulting in less than 1% of wild type V(D)J recombination activity. Patients present with neonatal onset of life-threatening, severe, recurrent infections by opportunistic fungal, viral and bacterial micro-organisms, as well as skin rashes, chronic diarrhea, failure to thrive and fever. Immunologic observations include profound T- and B-cell lymphopenia, normal NK counts and low or absent serum immunoglobulins; some patients may have eosinophilia.
Identifier: ORPHA:331206
Parent terms: is a T-B-NK+ severe combined immunodeficiency without microcephaly; is a T-B- severe combined immunodeficiency

Associated genes (2):
- RAG1 (recombination activating 1): disease-causing germline mutation(s), PMID:8810255
- RAG2 (recombination activating 2): disease-causing germline mutation(s), PMID:8810255
